CNTROB (Homo sapiens): relations recorded in MSigDB transcription factor motif sets

CNTROB has its expression controlled by ATF2; CREB1; E4F1; ELK1; ETS1; ETV7; NRF1; SP1.